Transcription factor: PRRX2 (paired related homeobox 2)
Species: Homo sapiens
Database: ChEA3 tissue library, brain
Content: genes co-expressed with the factor in samples of this tissue

Co-expressed genes (300):
OR4R1P, RPS4XP23, RP11-100E13.3, PDLIM3, GAB4, RP11-147L13.7, FBLN1, UBE2F, ZC3H13, ISX, LDC1P, MAJIN, ARMC1, C4orf33, CCDC142, ZNF544, RP11-646D13.1, AF213884.1, TBX15, FIP1L1, HOXA13, MEI4, HMGB1P28, CT83, EEF1A1P25,
RP11-512G4.1, OR5M11, TRIM64C, RP11-340I6.4, CR1L, UROC1, ACTRT1, FAM197Y2, ADGRA2, CD101, KLRC1, TMIGD2, OSR2, AC007387.2, HMCN1, PRRX1, KMT2A, SMG9, PPP1R14D, COL5A2, KARS1P1, SEC14L1, COL1A2, TRIM63, EMILIN1,
USP17L6P, RSL24D1P6, HBZP1, TMEM98, RP11-457K10.2, SPIN1, CAVIN4, EDNRA, EEF1A1P24, ARHGAP39, HMGB1P31, COL14A1, CHST7, AGTR2, ALX4, MEOX2, PXDN, COL3A1, DACT3, RPL23AP10, TNMD, RP11-555K12.2, AMD1, RP11-56B16.1, FBN1,
GALNT1, AC006326.3, RRBP1, THAP12, TWIST1, BARX1, VCAN, SVEP1, PCDH18, FZD10, CAP2P1, MXRA5, SMR3B, PSG5, CD6, RP1-177A13.1, RP11-64C12.3, PHB1P15, PCOLCE, CD248, GRAP2, RPL19P14, RP3-461F17.2, C1QTNF7, COL12A1,
CPED1, FBN3, XPNPEP2, COL26A1, CAPN6, ECEL1, MAX, SPRING1, PRSS56, CDH11, NID1, RARG, COL5A1, HGFAC, ZNF707, LAMB1, EPHB4, ERGIC2, DEFB109B, PEAR1, FBLN2, DET1, RP11-118H4.1, COL25A1, IGFBP4,
CXCL12, DALRD3, LRRC37A5P, UBQLN4P1, NPIPB1P, FBN2, APOC1P1, GTF2F2P1, FSTL1, FO538757.1, NOTCH3, NYNRIN, CTB-102L5.4, KANK2, GJD3, DIS3L, WASH3P, COL1A1, STKLD1, LRRC37A3, EHD2, P4HB, LCN12, LRRC37A17P, RP5-1198O20.5,
ADAMTS2, EIF5A2P1, DVL2, FEZF1, RP11-345J4.3, FKBP10, SHC1, SERTAD4, ADAM10, FLNB, HEMGN, WNT5A, ARSD, SERPINH1, AC023491.2, MEGF6, PCDHGA1, MFAP2, HEXD, DCN, NID2, RHOD, MME, RP11-488L18.3, RP11-367G18.2,
RPL31P12, RP11-488L18.1, FOXL2NB, TWIST2, AC110615.1, RPSAP57, PSMA6P2, ALAS2, NPR3, PYCR1, CNN2, MARVELD1, PITRM1, HMGA2, SEMA3F, KIRREL1, FAT4, PCSK9, RBM43P1, TBC1D2B, SCARF2, RP1-34B20.19, PTK7, PIEZO1, RP11-317B17.4,
ZP3RP, COL8A2, KCND1, TRIM6, NBPF22P, RP3-486I3.4, ARHGAP24, HDAC9, GSTO3P, RP11-102M11.1, COL23A1, ISLR, SIX2, FHIP1B, ZNF469, RP11-347H15.5, CRACR2A, RP11-497H16.8, DDR2, RHAG, RP5-961K14.2, COL6A2, MMP23A, VENTXP4, SLC23A3,
CCDC43, GTF2IP7, RPL7P1, SMARCAL1, AC073065.3, HPD, MYO1C, C1QTNF8, INSRR, NPIPP1, RCE1, ENKD1, RP11-543B16.1, TGM2, INTS2, H2AZP1, CDON, ZNF205, CTD-2244C20.1, IRAK1, SLC2A2, UBE2L4, FAM197Y6, OLFML2B, PRND,
GANAB, LTBP4, MLNR, LFNG, SMG1P4, SULF2, EPHB3, AP4B1, SDC1, VEGFD, LZTS2, COL18A1, ISY1-RAB43, MT1G, LOXL2, CTAGE8, ABCC1, VWA5B1, MTATP6P2, RP11-347C12.3, YAE1, NLGN2, MARCKSL1, RPSAP14, NBEAL2,
HBA1, FLI1, GLT8D2, BPHL, TXNDC5, DHRS2, CCNY, LDHAP4, TNFAIP3, FTH1P11, ARID3B, PDLIM7, ARHGEF1, TMPRSS11CP, PPP1R35, NT5DC2, LY6K, CAVIN1, TRPA1, ITGA8, IL11RA, CALR, ITGB1, PTP4A2P1, RAVER1
